Organism: Homo sapiens
Source: Human Phenotype Ontology gene annotations

Genes with this phenotype in their diseases (35):
- STK11 (serine/threonine kinase 11): Peutz-Jeghers syndrome (OMIM:175200)
- FAS (Fas cell surface death receptor): autoimmune lymphoproliferative syndrome type 1 (OMIM:601859)
- ABCD3 (ATP binding cassette subfamily D member 3): congenital bile acid synthesis defect 5 (OMIM:616278, 1/1)
- ATRX (ATRX chromatin remodeler): Neuroendocrine tumor of stomach (ORPHA:100075, frequent)
- MMP1 (matrix metallopeptidase 1): Autosomal recessive generalized dystrophic epidermolysis bullosa, severe form (ORPHA:79408, frequent)
- HLA-DQB1 (major histocompatibility complex, class II, DQ beta 1): celiac disease (OMIM:212750)
- HBB (hemoglobin subunit beta): Sickle cell anemia (ORPHA:232, frequent)
- CLCNKB (chloride voltage-gated channel Kb): Gitelman syndrome (ORPHA:358, very rare)
- EIF2AK3 (eukaryotic translation initiation factor 2 alpha kinase 3): Wolcott-Rallison syndrome (ORPHA:1667, occasional)
- DIAPH1 (diaphanous related formin 1): DIAPH1-related sensorineural hearing loss-thrombocytopenia syndrome (ORPHA:494444, frequent)
- KCNE1 (potassium voltage-gated channel subfamily E regulatory subunit 1): Jervell and Lange-Nielsen syndrome (ORPHA:90647, occasional)
- FOXP3 (forkhead box P3): Immune dysregulation-polyendocrinopathy-enteropathy-X-linked syndrome (ORPHA:37042, frequent)
- DHRS3 (dehydrogenase/reductase 3): craniosynostosis-scoliosis syndrome (OMIM:621499, 1/1)
- ALAS2 (5'-aminolevulinate synthase 2): X-linked erythropoietic protoporphyria (OMIM:300752, occasional)
- ALG2 (ALG2 alpha-1,3/1,6-mannosyltransferase): congenital disorder of glycosylation, type Ii (OMIM:607906, 1/3)
- WAS (WASP actin nucleation promoting factor): Wiskott-Aldrich syndrome (OMIM:301000, 2/2)
- COL7A1 (collagen type VII alpha 1 chain): Autosomal recessive generalized dystrophic epidermolysis bullosa, severe form (ORPHA:79408, frequent)
- CLPX (caseinolytic mitochondrial matrix peptidase chaperone subunit X): protoporphyria, erythropoietic, 2 (OMIM:618015, 1/3)
- FGF23 (fibroblast growth factor 23): Autosomal dominant hypophosphatemic rickets (ORPHA:89937, frequent)
- HLA-DQA1 (major histocompatibility complex, class II, DQ alpha 1): celiac disease (OMIM:212750)
- ELF4 (E74 like ETS transcription factor 4): autoinflammatory syndrome, familial, X-linked, Behcet-like 2 (OMIM:301074, 3/4)
- ZNF699 (zinc finger protein 699): DEGCAGS syndrome (OMIM:619488, 1/13)
- FASLG (Fas ligand): autoimmune lymphoproliferative syndrome type 1 (OMIM:601859)
- TBXAS1 (thromboxane A synthase 1): ghosal hematodiaphyseal dysplasia (OMIM:231095, 1/1)
- SLC12A3 (solute carrier family 12 member 3): Gitelman syndrome (ORPHA:358, very rare)
- NAA10 (N-alpha-acetyltransferase 10, NatA catalytic subunit): Ogden syndrome (OMIM:300855, 1/8)
- GALNT2 (polypeptide N-acetylgalactosaminyltransferase 2): congenital disorder of glycosylation, type iit (OMIM:618885)
- CD55 (CD55 molecule (Cromer blood group)): protein-losing enteropathy (OMIM:226300)
- FN1 (fibronectin 1): Spondylometaphyseal dysplasia, 'corner fracture' type (ORPHA:93315, very rare)
- TMPRSS6 (transmembrane serine protease 6): IRIDA syndrome (ORPHA:209981, very frequent)
- APC (APC regulator of Wnt signaling pathway): 5q22 microdeletion syndrome (ORPHA:261584, frequent)
- CASP10 (caspase 10): autoimmune lymphoproliferative syndrome type 2A (OMIM:603909)
- KCNQ1 (potassium voltage-gated channel subfamily Q member 1): Jervell and Lange-Nielsen syndrome (ORPHA:90647, occasional)
- COL2A1 (collagen type II alpha 1 chain): Spondylometaphyseal dysplasia, 'corner fracture' type (ORPHA:93315, very rare)
- PLA2G4A (phospholipase A2 group IVA): cytosolic phospholipase-A2 alpha deficiency associated bleeding disorder (OMIM:618372)

Phenotype: Iron deficiency anemia
Identifier: HP:0001891
Synonyms: Ferropenic; Iron deficiency anaemia; Iron-deficiency anaemia; Iron-deficiency anemia
Parent terms: is a Hypochromic anemia
